# inner CP in dysgranular insular cortex

Organism: Homo sapiens
Source: Harmonizome dataset Allen Brain Atlas Prenatal Human Brain Tissue Gene Expression Profiles
Set type: tissue
Association: gene-tissue associations by differential expression of gene across tissues
Measurement: gene expression by microarray

High expression (378):
GAL3ST4 YPEL3 RASGEF1C VIT LMX1B SPSB1 AICDA ADAMTS9 TECPR1 MTMR9LP LGALS8 PBX4 OPRK1 RHCG CNRIP1 TMEM169 QSOX1 ZNF365 KIF16B UNC119 CARS1 LOC389332 NFKBIE PPP1R37 LOC440434
RPS6KA2 OR5M8 NPNT SPMIP8 CRY2 SYBU MMP16 RBM24 PLEKHG5 AXIN2 GRP LINC00921 KLHDC2 CBS GNAZ SYT13 CAP2 SHISA2 P2RX5 SGSM3 DMRT1 RAPGEF2 KCNH5 KRTAP5-7 FABP3
CABYR C1QL3 TAL2 FBXL22 DDI2 PRH2 SLC25A32 NR4A2 ARFGAP1 GRB2 ZNF81 SPATA31F3 LAYN KLHL14 MACROD1 METRNL OR52B4 SLC26A8 ATG2A HTRA2 MYO18A FAM241A TRIM31 PRR23A UPP2
TIPE1 NOL4 WNT5B TMEM132A STC2 GDF1 SAP130 SAG SCD5 MRM1 STRADB KRT33A CCDC97 DOC2A TRIM27 GABRA4 CSGALNACT1 USP35 OR4D9 IER5L BABAM1 INKA1 BTBD2 CORO1A TMEM121
LRP1B SPRN PAEP LRRC73 PSMG4 TDO2 BTBD6 LINC00852 C1orf115 C8orf48 KCNA1 BFSP2 LINC00593 RNF41 MON1A DOK5 SNX32 NTHL1 WWC1 NUDCD1 HIPK3 RSPO2 TMEM171 SH3GLB2 NGF
ACTN2 CAMK1 ZMYND19 TNNI3K ARHGAP15 CLEC4E GTF3C1 KCNMB4 CARD18 LINC00421 TG SPRY2 KYNU CHST15 EXD3 PPP2R5A ST3GAL1 PCDHAC2 TSPO SLC1A6 TOP6BL ARPC4 PCDHA3 POP7 AGFG1
JMJD7 TIMM17B KRT8P41 GDAP1L1 PRKCZ MPP4 PITPNM2 NECTIN3 FARP1 HMSD CCDC24 ATXN3L ARRDC1 CNTN4 EIF3J-DT DUSP23 YPEL1 LRRIQ3 ZNF296 CYTIP GTPBP3 LOC440934 EDEM3 SESTD1 ENTREP2
PIK3CG ZC3H12B TNFAIP2 RHOBTB2 PA2G4 PMM1 EOLA1 TMEM51-AS1 TBC1D25 ARMH1 LRRC2 GLRB TTLL1 MIIP ACTN3 ULBP2 SOSTDC1 CHPF LRRC4C STMN1 KIAA0513 FARSA MED19 CEP295 CACNG3
PLEKHM2 DDX41 RPH3AL GRK3 GBP5 LRFN2 PATL2 MRPS2 RAMP3 SLC16A2 CPNE6 ATCAY TMEM207 SMPD1 HHLA1 RNF112 RPRM CANX PPM1J CTNND2 PTDSS2 PABPC1 KRT34 SLN NEO1
CD1D ZNF497 KLHL8 CREB3 CTDSPL APBB1 LORICRIN ART3 NECAB3 WDPCP PPP1R1B MPG SYN3 MROH2A PRR34 GRAMD1A THEMIS ACTL10 PGPEP1L PCED1B KIFC3 CD47 LRFN4 RHOBTB1 OR1F1
CDH10 SERP2 TM6SF1 CGA PLSCR3 CCDC171 DDX49 ACTA1 PODXL2 ITK NT5M PROM1 RSPH9 DYDC2 CAMKV NARF AMTN LRRN3 KALRN STUB1 ATG9B GCG SPATA33 EIF4E1B MS4A2
CLN3 POPDC2 WDR54 CNTNAP3 KLHL4 CNIH3 SOWAHC GRIA3 LGI4 EMID1 TMEM214 ADAM11 SOX5 TAF9B CDH13 LOC643923 FANCE OR5M9 DAZAP2 FBXW7 SMG1P7 NKAIN2 ACSM1 FAM234B FN3KRP
OXSM SEMA4G DPY19L2P4 GATA5 DGKI SEPTIN3 ADCK5 GPRIN1 PCDHA5 ATP2B1 ZNF827 TTLL11 PHYHIP TMEM179 SLIT1 NAGLU CNDP1 RPSAP15 TSPAN2 MRNIP WNT2 PRKRIP1 TBCB FLRT2 TMEM50A
LSAMP PRPS2 PCDHA1 FLOT1 ANKH OSBP2 SLC26A4-AS1 ANKRD34A WDCP CTDNEP1 GSK3A MRPL10 TOR3A ABHD17B SPIRE2 HTR7 MED27 LOC100130746 CDIPT SNCB EXOSC4 LINGO1 ISLR2 ISG20L2 PABPC3
DPRX FAM217B SH3GL2 DEAF1 SVOP GRIK2 CHCHD6 NKIRAS2 SLC25A28 LINC00029 FAM81A PRMT2 ARRDC1-AS1 RAP1GAP2 KAT5 BAP1 LETR1 TSR3 VPS28 KBTBD4 EFL1 MAPK14 KCTD12 LRRC18 JMJD1C-AS1
CCDC149 DUSP26 TP53I11

Low expression (223):
FHOD1, DENND5A, BAZ2B, TMTC4, TEAD1, UNC93B5, TCF12, MFSD1, ZMYM4, FAM162A, GDF2, LRRC46, TCF19, TTF2, CBR4, TNIP2, SKA2, PAXIP1-AS2, STAT1, HTATSF1, MICB, HIBADH, LRMDA, AFAP1L1, SS18,
SH3PXD2B, GDAP1, POLR3B, LGR5, AHNAK, LOC341378, CBX5, PCTP, LIMK2, SNX24, PRKCA, AIMP1, DYNLT1, ETFB, ZNF516, LXN, ARL1, HSD17B4, MYO1F, COPB2, CELF2, CXCL2, FBXO30, GIMAP7, AGPAT3,
TLR6, ERCC6L2, CCDC144NL, STEAP3, SPON2, BTN3A2, TASL, ATPSCKMT, DISP3, TRIB2, CLGN, TLR1, TMEM245, ERBIN, IGFBP4, ELF1, LOC100132831, PAIP2, BMP15, AP3B1, MAP7D3, C3orf36, LAPTM4B, HMBOX1, HAPLN3,
RAB41, SLC30A2, ALDH9A1, NEK1, ACOT13, HSD3B7, SOX13, CCDC25, CCDC93, LOC729305, CREM, UBE2N, CWF19L2, MFAP2, PPBPP2, PRELID3B, HMGN5, CPNE3, ATP6AP1L, ACSM5, SIPA1, PLA2G4F, PARPBP, CEACAM16, GPR146,
GIMAP4, NBPF15, CEP44, SEC23IP, GIMAP6, HHAT, SLC46A3, TM4SF18, BCO2, PRMT2IP, TAP2, ZC3H11A, PDCL3, SAA1, ANP32B, RTL3, SAMD4A, UBR5, PSMD12, GIMAP5, TMEM235, MS4A6E, EDNRA, ADGRE3, TMEM164,
SAT1, NF1, LINC01114, SLC12A2, MYL12A, SVIP, EDN3, ASPDH, KCNE3, A4GALT, AFF1, GCNT2, PRRG4, NAT1, C16orf89, HAPLN4, TNRC6A, HTRA3, PLAAT2, SF3B4, KDM3A, GPCPD1, GALNT7, AOX1, RHPN2P1,
ZFAND4, PRKACA, PPP2R5C, SLAMF1, UGT2B11, TMX1, RNF11, NPTX2, CD19, ECM1, SEC61G, ZNF136, GEMIN6, RBPMS2, DOCK8, DISC1, GINS1, SNX29, LYL1, CDC26, APLNR, DNAI1, FLT1, KLF12, ATP11A,
BTN3A3, TMEM182, EVI5, MARCHF10, KCTD9P6, JKAMP, DCUN1D4, TMTC2, OSBPL9, CDK2AP1, AKAP12, UNC13B, BLNK, UNC93B1, GBP2, GPNMB, SNAPC1, GPR137C, DDR2, LGALS9B, FOXP4, MYO7A, HCAR1, GTF2H3, DOCK6,
SH3BP4, ACTL6A, GREB1, ANAPC16, WNT5A, DCSTAMP, IL13RA1, TESMIN, IGSF1, FLT3LG, RNF43, AP4E1, ATOSA, ACTL7A, WDFY4, WDR12, NEFH, LGALS2, BTG1, DUSP16, TCEANC2, CCDC102A, HLA-DPB1
